# PMC6548783 F3

Organism: Homo sapiens
Source: Enrichr library PFOCR Pathways 2023
Set type: genes read from a pathway figure of a published paper
Resource: https://pfocr.wikipathways.org/

Genes (11):
- AIM2 (absent in melanoma 2)
- CD28 (CD28 molecule)
- IL6R (interleukin 6 receptor)
- NLRP3 (NLR family pyrin domain containing 3)
- NOD2 (nucleotide binding oligomerization domain containing 2)
- TLR4 (toll like receptor 4)
- TNF (tumor necrosis factor)
- TRAF2 (TNF receptor associated factor 2)
- TRAF3IP2 (TRAF3 interacting protein 2)
- TRAF5 (TNF receptor associated factor 5)
- TRAF6 (TNF receptor associated factor 6)

Study: PMC6548783
